Organism: Xenopus tropicalis
Source: Gene Ontology annotations
Aspect: molecular function
Evidence codes: IBA biological aspect of ancestor; ISS sequence or structural similarity

Genes annotated directly (1):
- cnot1 (CCR4-NOT transcription complex subunit 1): enables, ISS

Genes annotated directly: enables, IBA (4):
- dcaf1 (DDB1 and CUL4 associated factor 1)
- dnaaf4 (dynein axonemal assembly factor 4)
- nrip1
- pagr1 (PAXIP1 associated glutamate-rich protein 1)

GO term: nuclear estrogen receptor binding
Binding to a nuclear estrogen receptor.
Identifier: GO:0030331
Parent terms: is a nuclear receptor binding
